Gene set: MP_INCREASED_CORNEA_THICKNESS
Species: Mus musculus
Database: MSigDB 2026.2.Mm, Mammalian Phenotype Ontology
Description: increased width of the cornea in the center plane
Exact source: MP:0011962

Members (55):
- Iqcb1 (IQ calmodulin-binding motif containing 1)
- Sh3pxd2b (SH3 and PX domains 2B)
- Msx2 (msh homeobox 2)
- Trappc2b (trafficking protein particle complex 2B)
- Hyal4 (hyaluronoglucosaminidase 4)
- Tiam1 (T cell lymphoma invasion and metastasis 1)
- Zeb1 (zinc finger E-box binding homeobox 1)
- Gje1 (gap junction protein, epsilon 1)
- Spn (sialophorin)
- Ascc1 (activating signal cointegrator 1 complex subunit 1)
- Adamts10 (ADAM metallopeptidase with thrombospondin type 1 motif 10)
- Ppfia4 (protein tyrosine phosphatase, receptor type, f polypeptide (PTPRF), interacting protein (liprin), alpha 4)
- Adgrf4 (adhesion G protein-coupled receptor F4)
- Sec14l5 (SEC14-like lipid binding 5)
- Tm4sf19 (transmembrane 4 L six family member 19)
- Awat2 (acyl-CoA wax alcohol acyltransferase 2)
- Tmem50b (transmembrane protein 50B)
- Gas1 (growth arrest specific 1)
- Frmd4b (FERM domain containing 4B)
- Rab19 (RAB19, member RAS oncogene family)
- Bace2 (beta-site APP-cleaving enzyme 2)
- Otx1 (orthodenticle homeobox 1)
- Sirt6 (sirtuin 6)
- Mcph1 (microcephaly, primary autosomal recessive 1)
- Bnc2 (basonuclin zinc finger protein 2)
- Otub1 (OTU domain, ubiquitin aldehyde binding 1)
- Ube3b (ubiquitin protein ligase E3B)
- Bscl2 (BSCL2 lipid droplet biogenesis associated, seipin)
- Mapkap1 (mitogen-activated protein kinase associated protein 1)
- Slc4a11 (solute carrier family 4, sodium bicarbonate transporter-like, member 11)
- Foxc1 (forkhead box C1)
- Maf (MAF bZIP transcription factor)
- Hrh4 (histamine receptor H4)
- Kifc3 (kinesin family member C3)
- Evi5l (ecotropic viral integration site 5 like)
- Col4a2 (collagen, type IV, alpha 2)
- Pnldc1 (poly(A)-specific ribonuclease (PARN)-like domain containing 1)
- Klf12 (Kruppel-like transcription factor 12)
- Myrf (myelin regulatory factor)
- Lep (leptin)
- Mbd2 (methyl-CpG binding domain protein 2)
- Alg14 (asparagine-linked glycosylation 14)
- App (amyloid beta precursor protein)
- Cenpt (centromere protein T)
- Poldip3 (polymerase (DNA-directed), delta interacting protein 3)
- Pitx3 (paired-like homeodomain transcription factor 3)
- Slc4a4 (solute carrier family 4 (anion exchanger), member 4)
- Cldnd2 (claudin domain containing 2)
- Slc30a7 (solute carrier family 30 (zinc transporter), member 7)
- Pde4dip (phosphodiesterase 4D interacting protein (myomegalin))
- Cdc14b (CDC14 cell division cycle 14B)
- Ppp2cb (protein phosphatase 2 (formerly 2A), catalytic subunit, beta isoform)
- Mab21l1 (mab-21-like 1)
- Slc30a6 (solute carrier family 30 (zinc transporter), member 6)
- Pex19 (peroxisomal biogenesis factor 19)
